Organism: Homo sapiens
Source: ChEA3 tissue library, fibroblast
Content: genes co-expressed with the factor in samples of this tissue

Co-expressed genes (300):
HRAS LCE2A LCE1F NTSR1 MMP1 RP1-52J10.9 TOX2 TMEM158 RP11-347H15.5 CORO2B LCE4A LCE1A BCAR3 ITPKA PXN PLAU SLC20A1 LCE1E WLS SLC6A15 HPCAL1 TNP1 SLC45A3 CCDC86 GJA5
CCL24 NPBWR1 PLAT EPHA2 GM2A TNFSF15 DUSP4 LCE2C PTPRH SLC16A3 AMPD3 TSPAN14 SH3GL2 AC005102.1 RP11-402G3.3 RANGAP1 KRTAP3-1 KLK3 SMTN DOCK4 PKM LRRC8C FAM107B RBMY1A1 SLCO4A1
CSF2 ADORA2A NES PPP6R1 STC1 TAGLN3 C2CD2 SIPA1L3 ITGA6 ADRA1B HMGA1 PYGB ITGA2 SH3KBP1 CAPN2 FRMD4A CANT1 SH2B3 CNIH3 DCSTAMP ERRFI1 PWP2 LLNLR-304A6.2 SPRY4 PREX1
DUSP5 TPBG ITGA3 CCDC70 LCE2B PRDM8 SHANK1 IRAK1 NOC2L TUBGCP2 SH3BP1 USP36 STX1A APBA2 DNMBP MGAT5 ARHGAP22 PHC2 E2F7 AC027682.1 ZNF804A KIFC3 NIBAN2 MRGPRX3 TNFRSF21
MSN PAK4 NLRP3 ECE1 HOMER3 GALNT6 MBOAT7 NACC1 ZNF710 RAB5C HGS ARHGDIA SNPH PPP1R18 AL034550.1 STIP1 DCBLD2 ISY1-RAB43 VARS1 SYT7 GIPC1 L1CAM SMAP2 DHX37 DNASE1L1
LASP1 TOR4A ITGB3 MMP14 PHLDA1 BCAR1 PLEKHG5 PLEC GPRIN1 EIF3C TRNP1 CERK G6PD RNF145 TBL1X PES1 RAB43 AP1B1 E2F4 OR8D1 DYNC1H1 IL1B HK2 JADE2 LCE2D
EFHD2 PSMD3 SPRY2 SHC1 MYO10 PPM1F CEP170 PFKFB3 CCDC188 RAVER1 ITPRID2 CDC20 ADRA1D PARP4 SCAF1 COTL1 GAS2L1 PITPNC1 FJX1 PSMD2 FZD8 TFE3 COL13A1 RAB1B GALE
SPRED1 ARHGEF1 TNFRSF10D NUMB GNA12 VASP LRRC59 RRS1 DEFB134 KLC2 NRIP3 U2AF2 ACTN1 ATAD3A CSPG4 RASA3 RP11-1166P10.1 ABC13-47488600E17.1 CCND1 CAPN15 ANPEP SDR42E1P3 SF3B4 TRHDE SEC14L1
VIM RP11-259G18.3 NPLOC4 RP11-110I1.5 TOP1 TFF1 RP11-989E6.11 NT5E GCN1 MAP7D1 AATF SCRIB FTSJ3 SOD3 MAVS FSCN1 FOSL1 NHERF2 EHF PI4KB BOP1 SERPINB7 RIN1 ATAD3B KCNAB2
CTC-281F24.5 TRBV10-3 RASGRF2 FRG2FP APBA1 CAPZB DRAP1 SART1 MMP17 GABRA2 ERLN REXO1 IQCJ TUBB6 RP11-577H5.5 GSPT1 RBM19 GNB1 MYO9B DAP ZNF598 GNAI2 CAP1 BAG6 HK1
EMC1 TMEM200A FZD2 SLC16A6 ZC3H7B EXOC7 BCL2A1 GATAD2A ACTN4 SPRED3 RPL23AP81 XKRX EPN2 POU2F2 ARAP3 DIAPH1 EVI5L PLEKHN1 DHX38 ADRM1 GTPBP6 AKT1 H2AP DDX39BP2 CTD-2228K2.1
GPR39 BMAL2 RP11-343C2.11 SLC7A1 TSC22D4 ZDHHC18 ERF CYP27B1 MRPL12 MANSC4 RNF182 GPSM3 GTSE1 EHD4 RP11-368J21.4 SERPINA2 PDK3 RASA1 CDC37 DCAF15 THSD4 SPSB1 ANXA6 XAB2 RPTOR

Transcription factor: ESR1 (estrogen receptor 1)
